Organism: Homo sapiens
Source: ChEA3 tissue library, muscle
Content: genes co-expressed with the factor in samples of this tissue

Co-expressed genes (300):
SYTL5, H2AP, TMEM71, NPPA, ANKRD1, KIFAP3, POPDC2, NPPB, EPPK1, PALM2AKAP2, DGKI, ANXA3, KCNA4, SH3GL3, NEBL, SYT9, STK39, SORBS2, HACD1, GCNT2, ROR1, CNN1, MMP15, MYL7, MYL4,
HEPH, MAP6, RP11-799D4.1, SLC8A1, PAM, OXCT1, PLEKHA7, RP11-56H7.2, B4GALNT3, LAPTM4B, XRCC4, ADGRL3, CACNA1B, SLC16A12, KCTD17, MGAT5, DENND5A, CTNND2, VAT1L, CMTM5, UPP1, WWC1, CADM4, XPR1, SIPA1L2,
ACE2, ALPK2, CHMP4C, TMEM178A, GUCY1A1, CCL3L3, MYBPC3, KCNK13, S1PR1, VASH1, ICA1, RASL11B, NAV1, PITPNM1, SAMTOR, SYNGR3, HMGN2P19, P3H2, PYGB, CCL3L1, B3GNT2, P2RX1, MTUS2, SHROOM2, LRATD2,
ERC2, TTC39A, LRRC49, EPHB3, GDF2, MTND1P21, RP11-693N9.1, DPYSL4, PCDH20, TANC1, TPM1, CCL4L2, STARD4, RPL17P19, NIPAL4, LURAP1, CPVL, POM121L13P, GRID1, MYOCD, PCDHA12, AL133244.1, CXADR, KRABD3, SLC5A1,
MDGA2, KCNH2, HECW2, CDH2, TRIM55, CUX2, OGDHL, CELSR1, CNOT11, PROS1, FARP1, FASTKD1, MYL9, TNNT2, LGR4, KRT8P24, RAB6B, ADAMTS3, PKP2, COL9A1, BMP5, TMEM200C, EXOC6B, EMP2, ADCY6,
RAPGEF2, GPRIN3, RP11-541H12.1, PRKCZ, SLC38A1, WEE1, PCGF5, IVNS1ABP, ENTPD4, MASP1, SLC4A3, EMILIN2, MAGI1, NPNT, AC067940.1, FOLH1B, FHOD3, ARMCX6, COLQ, MLLT11, AKIRIN1, TMC6, FRMD4B, SPTBN1, FGF12,
ZFP57, TRIM24, ST6GAL1, CGNL1, FAM169A, RP11-293B7.1, CFL1P3, MARK1, ZNF702P, EPHA4, CRMP1, PLCXD3, DENND5B, PLN, GATA4, CADPS, RP11-478B11.2, KIDINS220, RP11-521A24.1, TEX101, KRT18, ZNF69, DPY19L2P1, OR2W3, DPYSL3,
DGKK, PRICKLE1, VCL, EZR, PANK3, IL25, MAGEF1, NSDHL, ADGRG6, SEMA5A, EHD4, KCNJ4, HMGCS1, CLGN, PFKP, OR13H1, ITGB1BP2, CCNJL, SV2C, KRT8P51, CIB2, EHD3, MIR1915HG, NAP1L3, NPTN,
MATCAP2, RYR2, LLGL2, FRMD3, ERBB2, RBM20, NLGN1, SPTAN1, TMEM163, CACNA1C, ATP2B4, IGSF3, DNAJC6, LIN9, RP11-554D14.2, SHROOM3, ILK, RP11-190C22.1, KCNK3, TNNI3, TNNI3K, TENT5B, BAK1, FPGT-TNNI3K, PCDHA11,
ZNF48, GABRB1, ATAD1, ARHGAP1, ACOX3, TSPYL3, CYFIP2, BIN2P2, B3GALNT1, TDG, GABRB2, SYNDIG1, TRIM9, DPY19L2, SPATA19, AQP10, UNC45B, MYLK3, CAMK2D, CORIN, HK1, SLC45A2, LRRC1, DCLK2, FAM241B,
DIPK1B, FGF1, LGI2, FZD8, FRMD5, PPP4R1, KCNMB4, RAB3IP, PHF24, HMGN1P33, GCNT2P1, HSPB7, ETV1, PCDHA8, CHRM2, RASAL2, ZC4H2, RP3-412A9.12, TM6SF2, FBXL22, RGL1, DIP2B, GFOD1, DDR1, MTAPP2,
KLHDC8B, TNFRSF12A, ARMCX2, PRSS50, RAB17, PRSS46P, SCYL2, ADAMTS15, TBC1D7, DSP, NLK, ZNF211, DLG3, STARD3NL, ERICH5, CACNB2, SMG5, EXOC2, MMP24, LUZP1, ZDHHC23, GRIP1, MICAL2, CACHD1, LDHB

Transcription factor: STAT4 (signal transducer and activator of transcription 4)
